Drug targets in DrugBank (Homo sapiens), drug, status and target genes

4-Amino-2-[(3-chlorophenyl)amino]-5-(4-fluorobenzoyl)-1,3-thiazol-3-ium (experimental): CSNK1G3
Purvalanol A (experimental): CSNK1G3, CDK1, SRC, RPS6KA1, CDK2
{4-Amino-2-[(4-methoxyphenyl)amino]-1,3-thiazol-5-yl}(4-methoxyphenyl)methanone (experimental): CSNK1G3
(5-hydroxyindolo[1,2-a]quinazolin-7-yl)acetic acid (experimental): CSNK2A1
1,8-Di-Hydroxy-4-Nitro-Anthraquinone (experimental): CSNK2A1
1,8-Di-Hydroxy-4-Nitro-Xanthen-9-One (experimental): CSNK2A1
19-(cyclopropylamino)-4,6,7,15-tetrahydro-5H-16,1-(azenometheno)-10,14-(metheno)pyrazolo[4,3-o][1,3,9]triazacyclohexadecin-8(9H)-one (experimental): CSNK2A1
2-(4-CHLOROBENZYLAMINO)-4-(PHENYLAMINO)PYRAZOLO[1,5-A][1,3,5]TRIAZINE-8-CARBONITRILE (experimental): CSNK2A1
2-(4-ETHYLPIPERAZIN-1-YL)-4-(PHENYLAMINO)PYRAZOLO[1,5-A][1,3,5]TRIAZINE-8-CARBONITRILE (experimental): CSNK2A1
2-(CYCLOHEXYLMETHYLAMINO)-4-(PHENYLAMINO)PYRAZOLO[1,5-A][1,3,5]TRIAZINE-8-CARBONITRILE (experimental): CSNK2A1
3,8-DIBROMO-7-HYDROXY-4-METHYL-2H-CHROMEN-2-ONE (experimental): CSNK2A1
4-(2-(1H-IMIDAZOL-4-YL)ETHYLAMINO)-2-(PHENYLAMINO)PYRAZOLO[1,5-A][1,3,5]TRIAZINE-8-CARBONITRILE (experimental): CSNK2A1
5,8-Di-Amino-1,4-Dihydroxy-Anthraquinone (experimental): CSNK2A1
DIMETHYL-(4,5,6,7-TETRABROMO-1H-BENZOIMIDAZOL-2-YL)-AMINE (experimental): CSNK2A1, DYRK2, DYRK1A
Dichlororibofuranosylbenzimidazole (experimental): CSNK2A1
Emodin (status not stated): CSNK2A1, AHR
N,N'-DIPHENYLPYRAZOLO[1,5-A][1,3,5]TRIAZINE-2,4-DIAMINE (experimental): CSNK2A1
N-(3-(8-CYANO-4-(PHENYLAMINO)PYRAZOLO[1,5-A][1,3,5]TRIAZIN-2-YLAMINO)PHENYL)ACETAMIDE (experimental): CSNK2A1
N1,N2-ETHYLENE-2-METHYLAMINO-4,5,6,7-TETRABROMO-BENZIMIDAZOLE (experimental): CSNK2A1
Quinalizarin (experimental): CSNK2A1
S-METHYL-4,5,6,7-TETRABROMO-BENZIMIDAZOLE (experimental): CSNK2A1
Silmitasertib (status not stated): CSNK2A1
[1-(6-{6-[(1-methylethyl)amino]-1H-indazol-1-yl}pyrazin-2-yl)-1H-pyrrol-3-yl]acetic acid (experimental): CSNK2A2
Aspartate beryllium trifluoride (experimental): CTDSP1
2-[(3-Hydroxy-2-Methyl-5-Phosphonooxymethyl-Pyridin-4-Ylmethyl)-Imino]-5-Phosphono-Pent-3-Enoic Acid (experimental): CTH
Carboxymethylthio-3-(3-Chlorophenyl)-1,2,4-Oxadiazol (experimental): CTH
L-2-amino-3-butynoic acid (experimental): CTH
Abatacept (approved): CTLA4, CD86, CD80
Ipilimumab (approved): CTLA4
Tremelimumab (approved): CTLA4
(2S) N-acetyl-L-alanyl-αL-phenylalanyl-chloroethylketone (experimental): CTRB1
1,1,1-TRIFLUORO-3-((N-ACETYL)-L-LEUCYLAMIDO)-4-PHENYL-BUTAN-2-ONE(N-ACETYL-L-LEUCYL-L-PHENYLALANYL TRIFLUOROMETHYL KETONE) (experimental): CTRB1
1,1,1-TRIFLUORO-3-ACETAMIDO-4-PHENYL BUTAN-2-ONE(N-ACETYL-L-PHENYLALANYL TRIFLUOROMETHYL KETONE) (experimental): CTRB1
2,4-Dihydroxy-Trans Cinnamic Acid (experimental): CTRB1
2-ACETYLAMINO-4-METHYL-PENTANOIC ACID (1-FORMYL-2-PHENYL-ETHYL)-AMIDE (experimental): CTRB1
D-1-(4-chlorophenyl)-2-(acetamido)ethane boronic acid (experimental): CTRB1
D-1-naphthyl-2-acetamido-ethane boronic acid (experimental): CTRB1
L-1-(4-chlorophenyl)-2-(acetamido)ethane boronic acid (experimental): CTRB1
L-1-naphthyl-2-acetamido-ethane boronic acid (experimental): CTRB1
N-(1-BENZYL-3,3,3-TRIFLUORO-2,2-DIHYDROXY-PROPYL)-ACETAMIDE (experimental): CTRB1
